Cell type: Cm-lsv, Heart
Species: Mus musculus
Database: singleCellBase
Papers: A cellular atlas of Pitx2- dependent cardiac development
Tissue: Heart

Markers, PMID 31201182 (1):
- Irx2 (Iroquois homeobox 2)
